Disease: common bile duct disease
Species: Danio rerio
Database: Alliance of Genome Resources disease annotations
Description: A bile duct disease that is located in the common bile duct.
Identifier: DOID:4137
Synonyms: common bile duct diseases; common bile duct disorder
Parent terms: is a bile duct disease
Child terms with annotated genes: common bile duct neoplasm (10)
Evidence codes: IEA electronic annotation

Associated genes (4):
- slc25a12 (solute carrier family 25 member 12): implicated via orthology, IEA based on AGC1 (Sce)
- slc25a18 (solute carrier family 25 member 18): implicated via orthology, IEA based on AGC1 (Sce)
- slc25a55a (solute carrier family 25 member 55a): implicated via orthology, IEA based on AGC1 (Sce)
- slc25a55b (solute carrier family 25 member 55b): implicated via orthology, IEA based on AGC1 (Sce)

Further genes annotated to more specific terms (10):
apoba, apobb.1, apobb.2, fscn1a, fscn1b, mslna, mslnb, mtap, muc5d, tymp
